GO term: positive regulation of centrosome duplication
Species: Bos taurus
Database: Gene Ontology annotations
Description: Any process that increases the frequency, rate or extent of centrosome duplication. Centrosome duplication is the replication of a centrosome, a structure comprised of a pair of centrioles and peri-centriolar material from which a microtubule spindle apparatus is organized.
Identifier: GO:0010825
Parent terms: is a regulation of centrosome duplication; is a positive regulation of cell cycle process
Regulates: positively regulates centrosome duplication
Aspect: biological process
Evidence codes: IEA electronic annotation

Genes annotated directly (3):
- ROCK2 (Rho associated coiled-coil containing protein kinase 2): involved in, IEA
- CEP295 (centrosomal protein 295): involved in, IEA
- CEP120 (centrosomal protein 120): involved in, IEA
